# Distal Renal Tubular Acidosis, with Normal Red Cell Morphology

Organism: Homo sapiens
Source: Rat Genome Database disease ontology annotations
Evidence codes: IAGP association of genotype and phenotype

Genes annotated directly (1):
- SLC4A1 (solute carrier family 4 member 1 (Diego blood group)): IAGP from ClinVar

Identifier: DOID:9001003
Parent terms: is a Distal Renal Tubular Acidosis
